macrophage differentiation (GO:0030225)
Danio rerio, FishEnrichr library GO Biological Process 2018

Set type: genes annotated to a Gene Ontology biological process

Genes (17):
- casp20 (caspase 20, apoptosis-related cysteine peptidase)
- casp8 (caspase 8, apoptosis-related cysteine peptidase)
- casp8l1 (caspase 8, apoptosis-related cysteine peptidase, like 1)
- csf1ra (colony stimulating factor 1 receptor, a)
- csf3a (colony stimulating factor 3 (granulocyte) a)
- csf3b (colony stimulating factor 3 (granulocyte) b)
- csf3r (colony stimulating factor 3 receptor)
- flt3 (fms related receptor tyrosine kinase 3)
- gata1a (GATA binding protein 1a)
- irf8 (interferon regulatory factor 8)
- kif1b (kinesin family member 1B)
- meis1b (Meis homeobox 1 b)
- ncor2 (nuclear receptor corepressor 2)
- si:dkey-103e21
- spi1b (Spi-1 proto-oncogene b)
- wasla (WASP like actin nucleation promoting factor a)
- xpr1b (xenotropic and polytropic retrovirus receptor 1b)
